Relations of Homo sapiens DDX19A in MSigDB transcription factor motif sets, through Pathway Commons

DDX19A has its expression controlled by ATF2; ATF3; CREB1; JUN.